Set: LINC01889
Species: Homo sapiens
Database: Enrichr library lncHUB lncRNA Co-Expression
Set type: genes whose expression correlates most with the named gene across public RNA-seq samples
Resource: https://amp.pharm.mssm.edu/lnchub/

Genes (100):
ACER2, ACOXL, ADAD2, ADIRF, AQP3, ARHGAP23, ASCC2, ATP1A4, BCAT2, BICDL2, BLCAP, BTBD16, CAPNS2, CDH26, CLMB, CROT, CRYBG2, CYP4B1, CYP4F12, DENND2D, DHRS2, ELF3, ENTPD3, EPN3, ESRP2,
EVPL, FAM110A, FAM174B, FGFR3, GALNT1, GGT6, GJB4, GNL3, GRHL1, GRHL3, HOXA1, HPGD, ID1, JRK, KRT13, KRT19, KRT7, KRTAP5-9, MKRN2OS, MPHOSPH6, NADSYN1, NECTIN4, ODF4, OR13A1, OR5M11,
OVOL1, PADI3, PAQR7, PHLDB3, PLA2G2F, PLEKHH3, PLEKHN1, PPARG, PPP1R37, PRB3, PROM2, PRR4, PSCA, PTK6, RAPGEFL1, RHBDL2, RNF223, S100P, SDC1, SEMA3F, SERHL2, SERINC2, SGPL1, SH3GLB2, SNCG,
SP6, SPINK8, SPTSSB, SRC, SSH3, SYT8, SYTL1, TACSTD2, TBX6, TINAGL1, TMC7, TMEM184A, TMEM40, TMPRSS4, TNFAIP2, TNFRSF21, UPK1A, UPK1B, UPK2, UPK3A, VGLL1, VSIG2, WNT7B, ZDHHC13, ZNF440
